Organism: Homo sapiens
Source: Gene Ontology annotations
Aspect: biological process
Evidence codes: IMP mutant phenotype; ISS sequence or structural similarity

Genes annotated directly (2):
- LRCH3 (leucine rich repeats and calponin homology domain containing 3): involved in, IMP PMID:29467281
- WDPCP (WD repeat containing planar cell polarity effector): involved in, ISS

Further genes annotated to more specific terms (5):
ANLN DOCK7 MYO6 RTKN SEPTIN12

GO term: septin cytoskeleton organization
A process that is carried out at the cellular level which results in the assembly, arrangement of constituent parts, or disassembly of cytoskeletal structures comprising septin complexes and their associated proteins.
Identifier: GO:0032185
Synonyms: septin cytoskeleton organisation
Parent terms: is a cytoskeleton organization
Child terms with annotated genes: septin ring organization (6)
